Organism: Homo sapiens
Source: Enrichr library Rummagene signatures
Set type: gene sets mined from supplementary tables of open-access papers
Resource: https://rummagene.com/

Labelled down (18):
ACSL5 C6 CPE DLAT EMX2 HS6ST1 KLF10 LRP4 P3H1 PDE3B PKP2 PMP22 RNF125 SDC1 SEMA7A SERPINB8 SMOX TRABD2B

Gene set: PMC9538974-JCB 202111137 TableS3.xlsx-AD16 EX527 Down Genes GO BP-Unnamed 92
Study: PMC9538974
